Phenotype: spermatocyte
Species: Danio rerio
Database: ZFIN single-gene phenotypes, by affected structure or process
Description: A male germ cell that develops from spermatogonia. The euploid primary spermatocytes undergo meiosis and give rise to the haploid secondary spermatocytes which in turn give rise to spermatids.
Identifier: ZFA:0009005
Synonyms: spermatocytes
Parent terms: is a anatomical entity; is a germ line cell; part of testis
Aspect: zebrafish anatomy

Genes whose perturbation gives this phenotype (22):
- adad1 (adenosine deaminase domain containing 1 (testis-specific)): (meiosis I cell cycle process arrested) adad1<sa14397/sa14397> ZDB-PUB-230810-53
- amh (anti-Mullerian hormone): (decreased amount) amh<umo17/umo17> ZDB-PUB-200804-6
- bmpr1bb (bone morphogenetic protein receptor type 1Bb): (absent) bmpr1bb<sw40/sw40> ZDB-PUB-110727-1
- brca2 (BRCA2 DNA repair associated): (apoptotic) brca2<hg5/hg5> ZDB-PUB-101027-46
- cdk1 (cyclin dependent kinase 1): (increased amount) cdk1<zf4070/+> (AB) ZDB-PUB-240908-10
- cyp11a1.2 (cytochrome P450 family 11 subfamily A member 1, tandem duplicate 2): (increased amount) cyp11a1.2<ihb317/ihb317> (AB) ZDB-PUB-211222-9
- dmrt1 (doublesex and mab-3 related transcription factor 1): (decreased amount) dmrt1<ihb399/ihb399> (AB) ZDB-PUB-170913-7; (decreased amount) dmrt1<ihb400/ihb400> (AB) ZDB-PUB-170913-7
- e2f5 (E2F transcription factor 5): (reciprocal meiotic recombination arrested) e2f5<ouc2021/ouc2021> ZDB-PUB-200403-138; (decreased amount) e2f5<ouc2020/ouc2020> ZDB-PUB-200403-138; (meiotic prophase I arrested) e2f5<ouc2021/ouc2021> ZDB-PUB-200403-138; 6 more
- foxp3a (forkhead box P3a): (increased amount) foxp3a<ihb419/ihb419> (AB) ZDB-PUB-201215-4
- hsf5 (heat shock transcription factor 5): (regulation of meiotic cell cycle phase transition decreased occurrence) hsf5<sg41/sg41> (AB) ZDB-PUB-181220-13
- imo: (condensed chromosome morphology) imo<t30312/t30312> ZDB-PUB-110602-17; (absent) imo<t30312> (TU) ZDB-PUB-060606-1; (chromatin phosphorylation) imo<t30312/t30312> ZDB-PUB-110602-17
- insl3 (insulin like 3): (apoptotic) insl3<uua1/uua1> ZDB-PUB-210217-6; (decreased amount) insl3<uua1/uua1> ZDB-PUB-210217-6
- linc.thor: (meiosis II decreased occurrence) linc.thor<zf3025/zf3025> ZDB-PUB-171216-9
- mlh1 (mutL homolog 1, colon cancer, nonpolyposis type 2 (E. coli)): (recombination nodule absent) mlh1<hu1919/hu1919> (AB/TL) ZDB-PUB-070210-16; (decreased amount) mlh1<hu1919/hu1919> (AB/TL) ZDB-PUB-070210-16; (increased amount) mlh1<hu1919/hu1919> (TL) ZDB-PUB-080227-5
- parn (poly(A)-specific ribonuclease (deadenylation nuclease)): (decreased amount) parn<zf4045/zf4045> (AB) ZDB-PUB-230621-39
- prmt5 (protein arginine methyltransferase 5): (absent) prmt5<ihb1994/ihb1994> (AB) ZDB-PUB-190920-3
- smc1b (structural maintenance of chromosomes 1B): (chromosome spatial pattern) smc1b<sa24632/sa24632> (TU) ZDB-PUB-210827-4; (nucleus spatial pattern) smc1b<sa24632/sa24632> (TU) ZDB-PUB-210827-4; (chromosome decreased distribution) smc1b<sa24632/sa24632> (TU) ZDB-PUB-210827-4; 2 more
- spo11 (SPO11 initiator of meiotic double stranded breaks): (chromatin absent) spo11<zf3289/zf3289> ZDB-PUB-200225-42; (chromatin spatial pattern) spo11<zf3289/zf3289> ZDB-PUB-200225-42; (synaptonemal structure absent) spo11<uc73/uc73> (AB) ZDB-PUB-190118-6
- sycp1 (synaptonemal complex protein 1): (condensed chromosome morphology) sycp1<t32228/t32228> ZDB-PUB-110602-17; (chromatin phosphorylation) sycp1<t32228/t32228> ZDB-PUB-110602-17
- sycp2 (synaptonemal complex protein 2): (chromatin spatial pattern) sycp2<zf3287/zf3287> ZDB-PUB-200225-42; (chromatin absent) sycp2<zf3287/zf3287> ZDB-PUB-200225-42; (condensed chromosome morphology) sycp2<t31556/t31556> ZDB-PUB-110602-17; 10 more
- unm_zf3095: (decreased amount) unm_zf3095<zf3095/zf3095> ZDB-PUB-181010-4
- vip (vasoactive intestinal peptide): (absent) vip<zf3996/zf3996> (TU) ZDB-PUB-240711-5
